cell recognition (GO:0008037)
Homo sapiens, miEAA, GO Annotations indirect mature

microRNAs (179):
hsa-miR-6892-5p, hsa-miR-3185, hsa-miR-3672, hsa-miR-545-3p, hsa-miR-10a-5p, hsa-miR-6770-5p, hsa-miR-4257, hsa-miR-4428, hsa-miR-6792-3p, hsa-miR-6501-5p, hsa-miR-4728-5p, hsa-miR-4327, hsa-miR-1277-5p, hsa-miR-552-5p, hsa-miR-6764-5p, hsa-miR-383-3p, hsa-miR-4537, hsa-miR-190a-3p, hsa-miR-140-3p, hsa-miR-6516-3p, hsa-miR-6883-5p, hsa-miR-129-5p, hsa-miR-3924, hsa-miR-6788-5p, hsa-miR-627-3p,
hsa-miR-4746-3p, hsa-miR-6780a-5p, hsa-miR-1299, hsa-miR-1226-3p, hsa-miR-511-3p, hsa-miR-892a, hsa-miR-744-3p, hsa-miR-2681-5p, hsa-miR-676-5p, hsa-miR-548an, hsa-miR-4659b-3p, hsa-miR-25-3p, hsa-miR-548e-3p, hsa-miR-132-3p, hsa-miR-24-3p, hsa-miR-5693, hsa-miR-5582-3p, hsa-miR-1273h-5p, hsa-miR-3680-3p, hsa-miR-650, hsa-miR-16-1-3p, hsa-miR-92a-3p, hsa-miR-15a-5p, hsa-miR-877-3p, hsa-miR-212-3p,
hsa-miR-6880-5p, hsa-miR-361-3p, hsa-miR-6768-3p, hsa-miR-4325, hsa-miR-548f-3p, hsa-miR-4709-5p, hsa-miR-149-3p, hsa-let-7g-3p, hsa-miR-7852-3p, hsa-miR-23b-3p, hsa-miR-2467-3p, hsa-miR-6745, hsa-miR-4497, hsa-miR-1915-3p, hsa-miR-4691-5p, hsa-miR-4475, hsa-miR-3692-3p, hsa-miR-7855-5p, hsa-miR-5706, hsa-miR-4659a-3p, hsa-miR-484, hsa-miR-363-5p, hsa-miR-4666b, hsa-miR-6812-3p, hsa-miR-126-3p,
hsa-let-7a-2-3p, hsa-miR-377-5p, hsa-miR-144-3p, hsa-miR-7159-5p, hsa-miR-30c-2-3p, hsa-miR-1827, hsa-miR-4777-3p, hsa-miR-6864-3p, hsa-miR-218-5p, hsa-miR-4284, hsa-miR-192-5p, hsa-miR-511-5p, hsa-miR-4644, hsa-miR-643, hsa-miR-1227-3p, hsa-miR-215-5p, hsa-miR-32-5p, hsa-miR-182-5p, hsa-miR-4782-5p, hsa-miR-16-5p, hsa-miR-4423-5p, hsa-miR-5197-3p, hsa-miR-101-3p, hsa-miR-26b-5p, hsa-miR-411-3p,
hsa-miR-103a-3p, hsa-miR-4495, hsa-miR-6832-3p, hsa-miR-887-5p, hsa-miR-578, hsa-miR-4484, hsa-miR-6798-3p, hsa-miR-6511a-5p, hsa-miR-6799-5p, hsa-miR-214-3p, hsa-miR-507, hsa-miR-30c-1-3p, hsa-miR-5011-5p, hsa-miR-92b-3p, hsa-miR-6732-3p, hsa-miR-107, hsa-miR-3689c, hsa-miR-6779-5p, hsa-miR-6833-3p, hsa-miR-630, hsa-miR-302c-5p, hsa-miR-548ar-3p, hsa-miR-6885-3p, hsa-miR-486-5p, hsa-miR-7161-3p,
hsa-miR-4710, hsa-miR-380-3p, hsa-miR-3689b-3p, hsa-miR-8055, hsa-miR-6875-3p, hsa-miR-548az-3p, hsa-miR-6086, hsa-miR-6083, hsa-miR-6809-3p, hsa-miR-6777-3p, hsa-miR-3612, hsa-miR-557, hsa-miR-223-5p, hsa-miR-367-5p, hsa-miR-335-5p, hsa-miR-450b-5p, hsa-miR-5003-3p, hsa-miR-3689a-3p, hsa-miR-4479, hsa-miR-6785-5p, hsa-miR-1267, hsa-miR-323b-3p, hsa-miR-4703-3p, hsa-miR-6499-3p, hsa-miR-30b-3p,
hsa-miR-363-3p, hsa-miR-4306, hsa-miR-367-3p, hsa-miR-505-3p, hsa-miR-4294, hsa-miR-421, hsa-miR-7703, hsa-miR-1910-3p, hsa-miR-550b-2-5p, hsa-miR-10b-5p, hsa-miR-185-5p, hsa-miR-4768-5p, hsa-miR-6830-3p, hsa-miR-6512-5p, hsa-miR-4640-3p, hsa-miR-6793-3p, hsa-miR-652-5p, hsa-miR-379-3p, hsa-miR-21-5p, hsa-miR-516b-5p, hsa-miR-3614-5p, hsa-miR-5011-3p, hsa-miR-5186, hsa-miR-7977, hsa-miR-7106-5p,
hsa-miR-4436b-5p, hsa-miR-335-3p, hsa-miR-548a-3p, hsa-miR-6749-3p
